# ZNF500 human tf ARCHS4 coexpression

Organism: Homo sapiens
Source: Enrichr library ARCHS4 TFs Coexp
Set type: genes whose expression correlates most with the named gene across public RNA-seq samples
Resource: http://amp.pharm.mssm.edu/archs4

Genes (299):
AACS, ABC7-42404400C24.1, ABCB9, AC006509.7, AC007040.11, AC008686.1, AC016712.1, AC073065.3, AC110926.4, AC111200.2, AC156455.2, ACOXL, ADGRD2, ALG14, ANKS1B, AP006285.1, AP006285.2, AP4S1, ARL2-SNX15, ASB18, ASB3, ATP1A4, ATXN2, BCAS4, BMS1P21,
BNIP3P28, C12orf60, C1orf167, C2orf81, C2orf92, C4orf36, C5AR2, CA5A, CATSPER2, CATSPERG, CCDC30, CCNB3P1, CEACAM22P, CEP43, CFAP74, CFAP92, CFAP97D1, CHRNA7, CHRNB4, CIMIP5, CMB9-22P13.1, CNKSR3, CNR2, CRX, CRYBB2P1,
CTB-134H23.3, CTC-281F24.3, CTD-2026D20.3, CTD-2521M24.4, DDX25, DMAC2L, DRC8, EFCAB11, EFCAB12, EML6, EXOSC6, F2RL3, FAM221A, FAM227A, FBXO48, FFAR4, FLCN, FOXL2NB, GALR1, GEMIN6, GNRHR2, GPR137C, GSTO2, GSTT4, GTF2IP7,
GTF2IRD1, GTF2IRD2, GUSBP2, GUSBP5, GYG2P1, HCAR1, HERC2P5, HERC2P8, HES2, HINFP, HMGB1P8, HNRNPA1P54, HYPK, IQCC, IZUMO2, KB-1980E6.2, KCNG4, KCTD19, KIF6, KIR3DX1, KLC4, KLHL33, KRT18P59, LA16C-431H6.6, LGSN,
LINC02210, LRMDA, LRRC49, LRRC74B, LRTM1, LURAP1, MARCKSL1P2, MARVELD2, MARVELD3, MAS1, MCF2L2, MDM4, MDS2, METTL2B, MOGAT3, MORN3, MPLKIP, MPV17L, MRPS17P1, MTHFD2P1, MTND4P30, MUTYH, MYO15A, NDUFV3, NEIL1,
NEK8, NELFA, NIFKP4, NKAP, NPFFR1, NUGGC, ODF2L, OLA1P3, OPA3, OR7D2, OTUD6A, P2RX5-TAX1BP3, PAAF1, PCBD2, PCDHA4, PCDHA9, PCDHB1, PCDHB13, PCDHGA6, PCDHGA8, PDCD6IPP2, PDE11A, PDE4C, PDZD7, PEX26,
PGBD4, PIGP, PKD1L2, PKD2L2, PLA2G4C, PLEKHD1, PLPP2, POLR2J3, PPIL6, PPP5D1P, PRKN, PRR27, PRSS27, PTGES3L, RAD51D, RAD52, RGPD5, RGS12, RIC3, RILPL1, RNFT2, RP11-10O17.1, RP11-111M22.2, RP11-1348G14.1, RP11-153M7.3,
RP11-154D6.2, RP11-15G8.1, RP11-169L17.3, RP11-220H4.6, RP11-229P13.2, RP11-252A24.2, RP11-270M14.1, RP11-286N22.8, RP11-2I17.1, RP11-307A17.2, RP11-34P1.1, RP11-44D5.1, RP11-483G21.3, RP11-484L7.1, RP11-515E23.1, RP11-52B19.10, RP11-551L14.4, RP11-569D9.5, RP11-583F2.1, RP11-586D19.1, RP11-617J18.1, RP11-77H9.1, RP3-499B10.3, RP4-701O16.5, RP5-1000K24.2,
RPGRIP1L, RPS20P22, RPS6KA5, SCAND2P, SEPTIN14, SERAC1, SERF1A, SH2D3A, SHISA9, SHOX, SLC1A6, SLC24A4, SLC25A16, SLC25A45, SLC26A8, SLC35A3, SLC35D3, SLC35E1P1, SLC35E3, SLC51A, SLC52A1, SLC60A2P1, SPATA17, SPIRE2, SPRYD4,
SRGAP1, SSTR2, SULT1C2, SUZ12P1, SWSAP1, TBC1D3JP, TCAF2, TERB1, TLCD2, TMC7, TMEM105, TMEM116, TMEM145, TMEM192, TMEM213, TMEM266, TMEM68, TPTE2P2, TRIM41, TRIM73, TRPV1, TSLIG3C, TSPAN10, U2AF1, UBXN2A,
USHBP1, WDR97, XKR9, XPNPEP3, YIPF4, YWHAQP5, Z97634.3, ZBTB25, ZBTB8A, ZBTB8B, ZC3H11B, ZC3H8, ZDHHC15, ZNF26, ZNF283, ZNF333, ZNF382, ZNF383, ZNF385C, ZNF397, ZNF419, ZNF431, ZNF506, ZNF527, ZNF556,
ZNF599, ZNF665, ZNF674, ZNF681, ZNF688, ZNF70, ZNF713, ZNF716, ZNF766, ZNF774, ZNF785, ZNF791, ZNF793, ZNF8, ZNF829, ZNF835, ZNF844, ZNF850, ZNF891, ZNF90P3, ZNF969P, ZNF99, ZSCAN22, ZYG11A
